Organism: Homo sapiens
Source: Enrichr library Rare Diseases GeneRIF ARCHS4 Predictions
Set type: genes associated with a disease
Resource: https://www.ncbi.nlm.nih.gov/gene/about-generif

Genes (200):
FBRS, CAPNS1, MSN, CNOT1, TAF15, APH1A, BLTP2, RAD23B, BCL9L, MYO9B, LRRC59, POM121, PTBP1, WDR1, KHSRP, NUP98, GNB1, MYOF, CDC42BPB, ILF3, FLII, HIRA, AKT1, PIEZO1, INF2,
PBX2, TPD52L2, ZFP91, DVL3, KHNYN, ISY1-RAB43, ASXL1, TCF20, TPM4, SRRM2, B4GALT5, GCN1, ARCN1, UBE3C, DLST, DIDO1, IRAK1, GBF1, UBR4, TRIM25, UBP1, ANAPC2, STRN4, SDF4, MYH9,
CCAR2, TRIM28, NCOR2, TRIO, BAZ2A, HNRNPUL2-BSCL2, LRP10, SBF1, ADAR, TFE3, TBC1D2B, SENP3, TRAF7, PLCB3, RAPGEF1, LAMC1, ELF4, SEC61A1, HNRNPL, ACTR2, LAMP1, PATL1, ACTN4, HNRNPU, CNOT12,
GATAD2A, ETF1, DNM2, EHBP1L1, HTT, ITPR3, MPRIP, EEF2, ATXN7L3, ABCC1, HNRNPUL1, ZC3H7B, LMNB2, LMNB1, HUWE1, UPF1, RAB35, CPSF7, MOGS, REXO1, SLC39A7, PIP5K1A, PPP6R1, INCENP, U2AF2,
CMTR1, PCNX3, UGGT1, SF1, UBTF, ARHGEF2, SUPT6H, CHPF2, ACTN1, EIF4G1, GPR107, SCAF1, KIRREL1, TRIP12, ERGIC1, MGAT4B, IGF2R, ERF, ZDHHC5, BAG6, NFE2L1, PKM, SKI, DHX37, PRKCSH,
NUP153, RNF169, NDST1, DHX38, MAPKAPK2, PXN, ATP13A3, SLC4A2, ACIN1, IPO7, GTF3C1, TLN1, TRAPPC10, NIBAN2, HCFC1, ANKRD52, ABL1, NOTCH2, TAOK2, SBNO2, SP1, ARHGEF11, DCAF15, KPNB1, SH3BP5L,
SZRD1, SLC7A1, SHC1, ATXN2L, PACSIN2, MAPKAP1, MLEC, FLNA, SMG5, SEC16A, POLR2A, SURF4, TNIP1, CALR, AP3D1, PRRC2A, FAM168B, CTDSP2, EIF3B, ANO6, UBQLN1, SRCAP, INTS1, KDM2A, CARM1,
NPLOC4, SEPTIN9, GANAB, KDM5C, MYO1C, TRRAP, PHRF1, UBE2Z, NOP9, ESYT2, CNOT3, LASP1, CIC, PLXNB2, PRPF8, INPPL1, RRBP1, HDLBP, NACC1, HDGF, ITGB1, ECE1, PICALM, OGFR, FAM120A

Gene list: Soft tissue sarcoma childhood
